Organism: Homo sapiens
Source: Harmonizome dataset Klijn et al., Nat. Biotechnol., 2015 Cell Line Gene Expression Profiles
Set type: cell line
Association: gene-cell line associations by differential expression of gene across cell lines
Measurement: gene expression by RNA-seq

High expression (779):
MTX3 LPIN1 TRIM17 TRIB2 RGL1 ARHGDIA SEPTIN9 ADAMTS7 MAP3K1 SNAI1 DOCK6 USP36 PRKCA TEPSIN PIERCE1 ATXN7L3 MEIS2 TBCD OTULINL USP6 EXOC7 MCRIP1 MLLT1 RPTOR STXBP4
COG1 VIPR1 FAAP100 P3H4 GPS1 MKS1 DDX1 MIR3064 ALYREF PPP1R9B DZIP1L SMARCE1 DHX8 DNMBP OGFOD3 CPED1 GPSM1 FOXK2 ENKD1 CUL1 ANKRD40 ARHGAP10 CSNK1D JPT1 MIR5047
ISOC1 ZACN SLC26A11 SMG8 CALHM2 DDX42 EXOSC6 DNMBP-AS1 BGLAP RASA4B HEATR6 TRIO RASA4 CRLS1 NME2 THBS4 UNK STRADA TEN1-CDK3 SPRY2 HPCAL1 EFTUD2 NPLOC4 ZBED6 H3-3B
GINS3 TMT1A COG8 ODAD4 CCDC40 CAMK2A PNPLA3 DOK4 RAC3 CDK3 CORO6 LOC100128105 MTNAP1 ZNF621 CCDC137 MYLK DCAF7 ASB16-AS1 TLE4 RECQL5 INTS2 NPR1 GGA3 L3MBTL3 NKIRAS2
NOL11 NDRG4 GOSR2 HAP1 EME1 POPDC2 ADGRG6 NME1-NME2 NFAT5 SAP30BP NMT1 FKBP1A TRIM9 MNT FKBP10 KAT2A DHX40 KCNIP4 OLFML2A HEMK2 MYLK-AS1 TRIM65 WFIKKN1 MED24 CASC3
PIP4K2B HROB SHISAL2B NME1 PSME3 SNHG16 FAM227A RFNG LYG2 PHOX2A DDX5 TEN1 SCG2 TNRC6C MIR4737 ASPSCR1 PTPN13 NFATC4 FBXL19-AS1 MRPL38 TCF4 ZNF792 ZNF496 GULP1 BPTF
NT5C3B MRPS2 SRP68 GPER1 SLC38A7 NT5C NUP85 ITPRID2 EHD4 STK36 FTO NKD2 CEP95 CLDN20 SSH2 HGS CHMP6 PSMC5 PTPRK TMEM231 SF3B3 ZNF358 TLK2 FHOD1 FKBP1A-SDCBP2
PAQR5 DHX38 ARL10 HECW2 METTL2A SFXN3 TBKBP1 MYO6 RGS5 LUC7L3 ETV4 NKX3-1 MED1 TNXB SCN1B DDR2 VWCE KANSL1 UBTF ASB16 ACLY CTXN1 VEZF1 ATXN1L CHRNA3
PLPP1 UNC5B KIAA1549 RPAP1 HMBOX1 LRRC17 RTN4R UTP18 TAS2R19 FHL1 MRPL12 DUBR SGSH KCTD2 ENGASE KLF6 COIL SERPINF1 PRDX6 SNPH COL18A1 B3GALNT2 DYNC2H1 RRP15 CLASP1
NNAT WIZ GPATCH8 CBX2 SPAG9 AHRR MTSS2 KLHL20 MED13 SLC35B1 CASKIN2 RBM15B RALGDS GAL3ST3 MLLT11 COL1A1 VCF1 SNF8 KLHL13 BRCA1 KLF2 TACO1 RXRA HDAC5 PTRH2
KATNB1 LEPR PCGF2 PRSS12 CEP131 RPS15 MTMR4 LRRC59 LUC7L RGS11 ITGA1 LOC100507577 NOL4L ZNF595 REV3L MIRLET7D THSD4 ZMIZ1 RBM20 SLC6A16 CCDC43 ETV1 CISD3 TMEM94 SIAH1
TRIM11 NES MSL1 C4orf46 FKBP7 MAN1A1 CMTM3 GJC1 SUSD5 KPNA2 N4BP1 AARSD1 HELZ CBX1 MRPL58 ARL16 EDEM3 BOLA3-DT PALM MFAP4 PPRC1 LOC642852 ARHGEF40 FN3KRP WDR45B
PLCD4 RBPJ BRD3OS RBFOX2 MRPS7 SLC2A11 PTPRE ZCCHC24 PHLDB1 WDR81 SMARCD2 SMARCC1 NAALAD2 EFHC1 GFOD2 SEC14L1 DDX19A UBE2O THBS3 MCTS2 SP2 FAM171A2 SPRY1 HSD17B1 VGF
PACRGL EMILIN1 NACAD LMNA DUSP2 PCOLCE-AS1 ZC3H7B SCARF2 DYNC1LI2 RARA ZNF300 MATCAP1 RFX2 CRLF1 PCOLCE KAT7 PDZD7 LOC145694 CCDC57 CNTNAP1 TUBG2 PPFIBP1 MEIS3 NBR2 PRKAR1A
MXRA8 IL11RA DUS1L SNAPC4 ANTXR2 SH3BP2 RCOR2 PSMD3 LINC01963 SLIT2 ZBTB26 ZBTB18 MIR23AHG SMAD1 RASGRF2 CYTH1 FAM171A1 COL6A1 CHD9 ANAPC11 DBN1 LOC100505620 TK1 ADGRA2 TRIM46
CCDC181 SECTM1 VAT1 LZTS2 RIN3 MIRLET7BHG RPS6KB1 PNMA1 MDM4 PRR11 HEXD TERF2 PRXL2A PPP1R26-AS1 SYNGAP1 MAP2 CAMSAP1 MTR UBE2Z AMOT JUP GATA3 HR PDF RANBP6
RHOB MLLT6 EXOC2 G6PC3 MRPL27 SMG7-AS1 BRIP1 RAB5C ZNF333 EDC4 JPH4 R3HCC1 PAQR6 GLIPR1L1 URB2 METTL22 PCBP4 THAP11 CABP7 EFNA2 ENAH AFMID RASGRP3 TFB1M NBEA
PSMC3IP DQX1 FNDC8 SRSF2 SMAD6 STX2 MRPL45 SPEG MIDEAS NAT9 CCDC102A ATN1 LOC100288123 ATRIP AEBP1 DPP7 QRICH2 PCNX2 SPOP DUS3L RNF138P1 RTL6 TMTC2 NPB BCAR1
VASN COASY MRPS23 EP400 CIRBP-AS1 KIF28P PRPH SLC7A6 SCARNA27 AMH COPS6 OXSR1 CBARP ADAT1 GATA2 TTL PRSS54 S100A3 KIF5B YWHAH CDH24 LINC00674 PKN3 PIANP TSPYL4
OSBPL1A SSH1 ZNF853 EIF4A3 RHOA WDR82 GMPR PTPRS KCTD3 CARD9 PHAF1 ARL2BP GAA SPIN4 NETO2 KLHL18 CDK12 PDK2 LOC100507131 MAST1 CCDC78 FTSJ3 GNA13 PFKFB3 MIR641
ATP8B2 IPO9 OGFOD1 ANO6 ZNF598 F2R CDC42EP3 PRRT2 WDR36 MIR106B LIMCH1 IP6K1 TTYH2 L1CAM MFSD11 GNB3 CPSF4L LDB1 ACBD6 EHMT1 CFAP263 SCRN2 STARD4 LOC100506014 CWC25
PLEKHA4 MSANTD4 STARD3 NARF-IT1 EIF4ENIF1 ZNF618 THRA ADARB1 SAMD14 CERK CYBC1 PEAK1 SLC12A7 KNDC1 DTL CCDC71 MEX3A FASN TCTN2 ANKS1B CD99 TMC6 ADAMTS13 RAB36 FLAD1
SLC9A5 MIR4321 MLX MAFG ARHGEF10 ACOX1 COL6A2 SEPT5-GP1BB TOP2A ZNF286B SNORD12B KLHL11 EGLN3 DHX30 AOPEP PDPR DTX3 UACA WDR90 PPM1D RSPRY1 MEST CNP MTX1 EEF1A2
LOC100506562 TNPO2 BEGAIN CLCN3 ZFP1 KCNH2 LOC150776 HIGD1B SH3PXD2B JAM3 DISP1 CLTC CAMSAP2 NBPF15 SEPTIN5 E2F4 SLC38A12 RTF1 MMP11 RPL23AP64 SNED1 CDK2AP1 EMP3 NUDT21 POLG2
UBAP2 AMZ2 CACNB1 SLC25A51 SLC7A6OS NDUFAF8 ZNF74 BIRC5 TBC1D19 LOC100286925 PGS1 MTCL3 CARD19 SV2A LOC100505991 MAPRE2 ERAP2 MSI2 FOXO3B EGFL8 LHX4-AS1 SNORA17A ADAM11 VPS26B TIMP2
ELK3 CPNE2 VASH1 ASCC3 ACD PRRC2B VANGL2 DIXDC1 BMPR1A IBA57 IFIT5 LTBP2 SKA2 INPP5E SOCS5 RPGRIP1L COX11 ZBTB46 UTP25 FAM193A DLGAP4 ENDOG CLN8 PELI1 LINC01347
SEL1L3 LOC90784 DACT3 STARD4-AS1 NARF NT5DC2 YLPM1 PARD6G-AS1 NFYA NUCKS1 SPTBN5 ZSCAN12 TRIM37 IGDCC4 APPBP2 HEATR3 S100A13 MXD4 ARHGAP23 COG4 LOC730101 TRIM25 TCTN1 TRIM14 SMARCA4
ZNF8 DNAAF4 CAPS2 XPNPEP3 NOTCH1 PPP1R26 NPHP1 CEP112 RBL2 DCXR RND2 ATXN1 BCAS3 FAM167A NEK1 CIAPIN1 LAMC1 ZNF319 NOTUM VN1R1 LRRC45 BRD3 NRP1 NSMF MUM1
SNHG20 SULF2 SLC25A27 PLAT MAPK8IP3 POGLUT1 MRTFA NSMAF KANK2 TPTE2P5 RFWD3 SUPT4H1 FHIP2B DGKH VASH2 PRRC2C LOC286367 COL4A2 ZNF70 ZBED3 ABCA5 FARP1 ANKRD13B WDR18 AMOTL1
LY6G5B ZC3H11A MYH10 TMEM237 LRRC27 SLC39A10 TP53BP2 HERC2 SLC4A8 DPY19L3 HERC2P9 CDK5RAP3 PSMD7 DPH7 SPEF1 SACS ZC3HAV1L GRB2 UBXN8 ZDHHC8 CDR2L BAZ1A S100A4 STN1 MIDN
MRPL10 SUMO2 TET2 TIPARP MTMR9 LRRC74BNL P2RX6 ATOH8 FBXL20 DCP1B MANEA PTEN KIAA0753 CEACAM19 INTU DCHS1 CRABP2 ZNF124 MAP1B KLF4 RANBP10 KLHL9 KCTD12 SNORD80 EZH1
ATP2B4 GASK1B BMERB1 CCND1

Low expression (793):
RHCE, RNF19B, GPBP1L1, NUDT19, MED8, SLA2, LIN7C, ALG6, HIVEP1, MICOS10, RTCA, CTBS, ZMYND15, SSU72, TRAPPC3, TMEM41B, ACCS, CMPK1, SPTY2D1, TMEM50A, PDE6D, TRNAU1AP, CMC2, CPT2, YRDC,
ARMH1, OSGIN2, ATP6V0B, MALINC1, PLIN5, ANKRD13C, SNIP1, MPL, KCNC4, PARS2, C1orf52, HMGCL, FOXD2, NRDC, TSLIG1, RLF, TMED5, CATSPERD, MRPL37, FAAH, AIRIM, MTF1, HDAC1, ZDHHC13, SDHB,
PTP4A2, LOC148413, AHCYL1, ELP4, FOXD2-AS1, TESK2, LOC401068, PIR, C8orf44-SGK3, H2BC4, TALDO1, RPL22, PITHD1, SYCE1L, COX4I1, FOSB, AKIRIN1, DAPK2, LEKR1, KLHL27, SMIM12, IFT25, SFMBT1, GAD1, EEF1AKMT1,
SGK3, ABCD3, TSGA10, HLA-DMA, EML2, TXNDC12, KDM7A-DT, IGIP, SLC66A1, STX12, BET1L, E2F8, MDS2, ZCCHC17, DBT, TKTL1, PDE8A, LOC692247, CCDC7, PEF1, MISFA, LOC283887, MUL1, ADPRS, GFPT1,
SELENOF, MIR4426, KDM4A, C19orf38, FAM3C, MATN1, LRRC56, FOXJ3, BTBD10, AKR7A2, RPAP2, CLYBL, DDI2, ARFIP2, HSPA6, PEX14, RSBN1, CAPZA1, TMEM167B, PSMA1, COPB1, COX17, CTR9, ZNRF2, CEPT1,
CTNNBIP1, GIPR, MAN1C1, RBP5, MFN2, NPEPL1, PSMA5, NDUFS5, PLEKHF2, CENPBD1P, TSG101, HOXA3, MEAF6, TBX10, AGL, NAALADL1, LMNTD2, TTC16, LAMTOR5, RER1, PDRG1, CIMAP2, VRK2, GPSM2, FBXO3,
MIR761, LOC100506257, DRAM2, SULT1A2, PRICKLE3, STXBP3, RNF32, PDHX, NUP98, HIPK3, AK2, PIR-FIGF, GJA9-MYCBP, TTC9C, PSMD13, ZNF593, PPCS, HSPA1L, TMEM116, ZNF718, CBX7, STPG4, MIR3917, HCP5, OMA1,
PIPOX, RCAN3, FHAD1, STIM1, ICMT-DT, MTCP1, EML2-AS1, SERGEF, MYBPC2, KIF2C, KIAA0319L, ATP5PB, MYC, STYK1, UPK2, MYCBP, PRKAG1, CEP104, CBY3, C16orf95, PLEKHH1, SLC35A3, RRAGC, CATIP, TXNDC11,
RPS6KA1, MIR4685, CMC4, ADCY10, PRICKLE4, NMRAL1, RNF135, SULT1A3, CAP1, NFS1, KDM4A-AS1, NOS1AP, CDCP2, ANKRD13C-DT, CDC42, FAF1, MED18, LRRC8D, MAD2L2, UTP11, MIR632, COMMD3-BMI1, CDCA8, ZZZ3, OTX1,
FGGY, ATP5IF1, RNF39, LOC100506985, CENPN, NDC1, GNAI3, PSMC6, HPS1, H2AC7, MGAT4A, LOC401010, AKIP1, AKR1A1, BMP8B, TCEANC2, TRIM36, PIGV, ZDHHC7, KLHL36, H3P6, PPM1L, SLC66A3, FHIP1B, METTL15,
DHDDS, ADCK2, MATK, MAGOH, VILL, TMEM59, PARK7, MGST2, SRSF4, GRID2IP, HSDL1, PPP5D1P, AGO3, ABTB2, BMI1, PPARA, SF3A3, CMAS, GLMP, GLMN, LOC100508408, GNPNAT1, MORN1, GEMIN8P4, SIGIRR,
RAP1A, WRAP73, TRIM7, SKAP2, LTC4S, CDH4, BCL10, DNAJC16, MICA, ACTL10, SLC67A1-AS, LRRC42, FAM81A, PRKCI, NOMO1, USP48, LOC642441, MROH7-TTC4, HOXA5, ZNF644, MINAR1, TMEM69, CASP9, SLX1A-SULT1A3, KCNAB2,
LINC01023, UQCRH, TPRG1L, C1RL-AS1, LINC01128, TMEM9B, NUCB2, PLB1, C2orf69, TAX1BP1, LZIC, F11R, LRRK1, MIR4687, STYX, TAF10, GLTP, TLE3, ZBED5-AS1, BET1, MT-TR, CYBA, CLCC1, MT-TW, GTF2H1,
CHCHD7, PDIA5, OSBPL2, JAK3, PTER, ZNF143, CNNM4, CHID1, SEC61G, LOC100287896, PGM1, FBXO42, HOXB7, STYXL1, RGS9BP, RPLP2, GALNS, OSBPL9, PRPF38A, LINC00115, F8, MON1B, TTC4, MRPS15, PRDX5,
GNL2, LINC00339, RPS13, ERO1A, DNAAF1, TBC1D8B, MYBPC3, DFFA, RPL27A, DMAP1, CDIPTOSP, LOC100133286, LOC100507520, SUMF2, LOC643387, KHDC1, VMO1, ZNHIT6, DLG3, ATMIN, MANEAL, ACKR2, SLC39A5, DGAT2, KMO,
PPP1R35, PNPLA2, LOC100506207, ETV6, MYCL, MIER1, CEP85, NDUFB4, WHAMM, SLC8B1, CLSTN1, DDT, RNF19A, PLXDC1, MRPL20, CGN, VPS13D, RIC8A, IMMP1L, RRP8, VIL1, MRPL17, CCDC163, DPH6, TACR2,
CEACAM1, LITAF, MAP1LC3B2, TM2D1, RNASE4, ZNF684, MAK, SIRT3, ZMYND12, FRK, DPH2, FAM87B, RASSF7, PPP1R21, MGC72080, RICTOR, TRAPPC2L, EMC8, LOC100506518, CCNO, TAF13, CASP10, STIL, LOC100288778, MICB,
RNF220, EPS15, ADI1, PPP4R1L, PIK3CB, ESRRA, HPCA, LOC100507546, RNF141, JAK1, PCP2, LOC143666, SLC35D2, ERI3, CD82, UBE4B, ATP11B, EIF3F, MRPS5, AFTPH, PIK3CD, MTF2, CHST6, WFDC3, SLC67A1,
SLC2A1, MTOR, LCK, PSMB2, PURA, C1orf122, KDM7A, EFHD2, CPTP, NFYC, COMMD3, RAD9B, SCARNA2, EPS8L1, CBR1, H2BC11, LHPP, USP24, SZRD1, JPH3, ETFA, KPNA6, PEX10, PRELID2, LIPH,
GPN2, TRIM72, GTF2B, TPD52, TAF12, TMEM80, PPIH, TOP1P1, YIPF1, SAXO4, PHACTR4, C11orf58, AVL9, YARS1, PPM1N, ENO1-AS1, FCMR, CASS4, CMIP, LRIG2, ATP13A3, EIF2S2, BBOF1, ZNF544, MMACHC,
LYPLA2, EFCAB14, HTATIP2, MIR639, PPP1CB, AURKA, SHBG, USP10, RBM15, ICAM5, DCP2, LOC646626, SLC2A9, BTF3L4, PAFAH2, FAR1, ANG, SWI5, RPF1, ACADM, DDTL, MIR210HG, MTHFR, EYA3, RRM1,
LDHA, CD2AP, COL4A3, MCEE, FBXO48, KIAA2013, CFAP43, SMCO4, ZBED8, CHMP1A, CYB561D1, BCL2L11, TMEM54, MUTYH, WEE1, DHRS4L1, H2BC12, PPP1R36, LINC03040, EFCAB14-AS1, SLC50A1, DDOST, SH3GLB1, C1orf50, ULBP2,
CEP70, NPC1, TMEM191A, SARS1, CELF5, PPM1J, NDUFA1, TUBA1C, GRHL3, HEXA-AS1, SLC71A1, MAP2K1, SBF2-AS1, LIPT2, MATN1-AS1, TNFSF10, TMEM35B, NT5C3A, KYAT3, RPS8, GRIN1, CAPRIN1, TMEM200B, ICMT, SNRNP40,
RTN3, HLA-E, RPLP0P2, H3C4, LTB, YBX2, NOC2L, PKD1L2, ZBED5, FUCA1, WASF2, ANKRD24, TMEM229B, CDKN2C, TENT5C, TOLLIP, PKDREJ, TMCC3, TIMM10B, NEDD4L, ARG2, TOLLIP-DT, ZNF780A, PARP12, RAD54L,
CSGALNACT1, CPM, ZIC2, AKAP3, RPL5, CYC1, AP4B1-AS1, SLC22A1, SLC22A23, PNRC2, PTPN18, C1RL, ELOVL1, NSUN4, CBFA2T2, TLCD1, LOC646021, OSER1, SLC25A40, PITX1, ATPAF1, TRAPPC4, GCSAM, USP33, CDH23,
AFAP1L2, LYRM1, CYRIB, HSP90AA4P, TMEM234, IFFO2, RCC1, DPY19L1P1, ALX3, AKR7A3, TMEM53, KLHDC4, PRR13, CELA2B, ARHGAP27, CHMP4B, ALDOA, AGAP11, EDEM2, RTN2, PERM1, TTLL13, EIF3I, LMTK3, CDC20,
SYF2, SPON1, NAAA, LOC100506746, LOC145837, CMYA5, MTHFSD, GCSH, KIF18A, LOC100507033, MT1F, MT-TH, PGM2, NRXN2, SRP54, APOO, SAT1, FZD6, HMCES, MTHFD1, BABAM2-AS1, USP47, DDIT3, LOC100653137, CATSPERH,
LOC642361, TAP1, PALS1, ATP5MF, MIR4720, ZSCAN5A, NAP1L4, HKDC1, SERPINB9, SELENOT, NPR3, RAET1G, NUDT8, MKNK1, TMEM222, TUBA4A, FBXO4, RASA2, HOMEZ, HSBP1, ZMPSTE24, MPZL3, KASH5, ATP1A1-AS1, LITATS1,
LOC100652758, E2F2, H2AC17, MARVELD2, CPLANE2, ERP29, TMC3, ZMYM1, AP4B1, GK5, LOC730257, H1-2, LDLRAP1, NXT2, LOC100507250, CCDC34, GAN, FPGT-TNNI3K, HLA-F, OTUD5, IMPA2, RTCA-AS1, PRMT3, PIGZ, ZNF2,
ISG20, LGR4, ST20-MTHFS, SSX2IP, RALA, CATSPER2P1, LYSMD3, GPATCH3, TJP3, SLC4A9, CATSPERG, TES, MOCOS, ELOC, YTHDF2, FAM120C, VEGFA, RPL11, MYO5A, PDK1, UAP1, ABHD3, GOT1, FAM162A, CYB5R4,
RAB5IF, KTI12, ARFGEF1, HYKK, FAM111B, PRKCZ, CXCL16, PADI2, ZNF747, DPM1, PPM1B, BEST1, PDSS2, MYH16, RAB1A, SPEN-AS1, TMCO4, TPMT, PPT1, MVD, RAP1GAP, MLYCD, RHBDL2, VPS9D1, ECHDC2,
PNLDC1, APOLD1, RASGRP4, NUAK2, HIPK1, MIR4775, TCF25, EEIG2, BICRAL, BCL6, TAB2, MT-TQ, ELL3, PSMB8-AS1, PLEKHN1, PDXDC1, LOC100287329, HOXB9

Set: CHP-212
